Organism: Homo sapiens
Source: Harmonizome dataset GeneRIF Biological Term Annotations
Set type: biological term
Association: gene-biological term associations from literature-supported statements describing functions of genes
Measurement: association by literature curation

Genes (7):
- AP2S1 (adaptor related protein complex 2 subunit sigma 1)
- CASR (calcium sensing receptor)
- DEL22Q11.2 (Chromosome 22q11.2 deletion syndrome, distal)
- FGF23 (fibroblast growth factor 23)
- GCM2 (GCM transcription factor 2)
- GNA11 (G protein subunit alpha 11)
- TRPM6 (transient receptor potential cation channel subfamily M member 6)

Gene list: hypocalcemia
An abnormally decreased calcium concentration in the blood. (Human Phenotype Ontology, HP_0002901)
